EMILIN complex
Mus musculus, Gene Ontology annotations

The elastin microfibril interface located protein (EMILINs) are glycoprotein complexes of the C1q/TNF superfamily characterized by an N-terminal EMI domain. EMILIN homotrimers assemble to form supramolecular EMILIN structures.

Identifier: GO:1990971
Parent terms: is a protein complex involved in cell-matrix adhesion; is a extracellular protein-containing complex; part of elastic fiber
Aspect: cellular component
Evidence codes: IDA direct assay; IEA electronic annotation; ISO sequence orthology; ISS sequence or structural similarity

Genes annotated directly (3):
- Emilin1 (elastin microfibril interfacer 1): part of, IEA; ISO
- Emilin2 (elastin microfibril interfacer 2): part of, IDA PMID:22334695; ISS
- Emilin3 (elastin microfibril interfacer 3): part of, IDA PMID:22334695
